Organism: Homo sapiens
Source: miEAA, miRPathDB Reactome mature

microRNAs (12):
hsa-miR-410-3p, hsa-miR-181a-5p, hsa-miR-550a-3p, hsa-miR-223-3p, hsa-miR-9-3p, hsa-miR-488-5p, hsa-miR-451a, hsa-miR-107, hsa-miR-1277-3p, hsa-miR-3157-3p, hsa-miR-190a-5p, hsa-miR-4678

microRNA set: RAF-independent MAPK1/3 activation
